microRNA set: telomerase RNA localization to Cajal body
Species: Homo sapiens
Database: miEAA, miRPathDB GO Biological process mature

microRNAs (1):
- hsa-miR-151a-5p
